Organism: Homo sapiens
Source: MSigDB 2026.2.Hs, WikiPathways

Members (71):
HSPA1B TUBB3 HSPA14 SIAH2 PSMC3 HSPA1A CUL1 UBE2L6 HSPA5 CASP8 TUBA1B HSPA1L PSMD10 SIAH1 UBE2J1 GPR37 PSMD13 TUBA3C PSMD14 PSMD5 HSPA6 CASP1 PSMD11 PSMC2 PSMC6
UBE2J2 TUBB1 PSMD3 TUBB TUBA4A HSPA8 UBA1 PSMD9 PSMD6 STUB1 TUBA4B TUBB8 PSMD4 TUBB2A FBXW7 UBE2L3 UBE2G2 SNCAIP HSPA2 TUBB6 PRKN TUBB4B TUBA8 PSMD2 UBE2G1
RNF19A TUBB2B PSMD1 HSPA4 PSMD8 HSPA9 TUBA3E SEPTIN5 CCNE1 PSMC5 TUBB4A PSMC1 PSMD7 TUBA1A PSMD12 SNCA CASK TUBA3D TUBAL3 PSMC4 TUBA1C

Gene set: WP_PARKIN_UBIQUITIN_PROTEASOMAL_SYSTEM_PATHWAY
Parkin ubiquitin proteasomal system pathway
Exact source: WP2359
